GAD Gene-Disease Associations
Organism: Homo sapiens
Source: Harmonizome
Gene-disease associations curated from genetic association studies

## ige
Genes: IL21R

## atopy. bhr
disease cluster belonging to disease group immune (Genetic Association Database)
Genes: MS4A2

## hematopoietic stem cell transplantation
disease cluster belonging to disease group hematological (Genetic Association Database)
Genes: HLA-A, HLA-B, HLA-C, HLA-DQB1, HLA-DRB1

## opiate dependence
A drug dependence that involves the continued use of opiate drugs despite despite problems related to use of the substance. (Human Disease Ontology, DOID_2559)
Genes: DRD3

## spasms, infantile
Genes: GRIN1, MC2R, MC4R

## erythropoietic protoporphyria
An acute porphyria characterized by a deficiency in the enzyme ferrochelatase, leading to abnormally high levels of protoporphyrin in the tissue. (Human Disease Ontology, DOID_13270)
Genes: FECH

## sensitivity to tzt-1027
disease cluster belonging to disease group cancer (Genetic Association Database)
Genes: TP53

## vulvar vestibulitis syndrome
disease cluster belonging to disease group unknown (Genetic Association Database)
Genes: IL1RN, MC1R

## gastric adenocarcinomas
disease cluster belonging to disease group cancer (Genetic Association Database)
Genes: CDKN2A

## vasculitis
A vascular disease that is characterized by inflammation of the blood vessels. (Human Disease Ontology, DOID_865)
Genes: CTLA4, PDCD1

## medulloblastoma; nijmegen breakage syndrome
disease cluster belonging to disease group cancer (Genetic Association Database)
Genes: NBN, TP53

## allergy
An immune system disease that is an exaggerated immune response to allergens, such as insect venom, dust mites, pollen, pet dander, drugs or some foods. (Human Disease Ontology, DOID_1205)
Genes: HLA-DQA1, HLA-DQB1, HLA-DRB1

## anoxia; microsatellite instability; neoplasms
disease cluster belonging to disease group cancer (Genetic Association Database)
Genes: CUL2, HIF1A

## cortisol; acth
disease cluster belonging to disease group metabolic (Genetic Association Database)
Genes: OPRM1

## midazolam pharmacokinetics
disease cluster belonging to disease group pharmacogenomic (Genetic Association Database)
Genes: CYP3A5

## exercise treadmill test traits
disease cluster belonging to disease group other (Genetic Association Database)
Genes: GAR1, RYR2, WRN

## sepsis; wounds and injuries
disease cluster belonging to disease group immune (Genetic Association Database)
Genes: IL6

## solar keratosis
Genes: GSTM1, GSTP1, GSTT1, GSTZ1

## sister-chromatid exchanges
disease cluster belonging to disease group unknown (Genetic Association Database)
Genes: EPHX1, GSTM1, XRCC1

## glomerulonephritis, membranous
Genes: COL4A4, HLA-DQA1, PLA2R1

## hypocalcemia; hypocalcemia result
disease cluster belonging to disease group metabolic (Genetic Association Database)
Genes: CASR

## human narcolepsy.
disease cluster belonging to disease group other (Genetic Association Database)
Genes: TNF, TNFRSF1B

## meningitis, bacterial
disease cluster belonging to disease group infection (Genetic Association Database)
Genes: C4A, C4B, CD46, MBL2

## infertility, male; sertoli cell-only syndrome
disease cluster belonging to disease group reproduction (Genetic Association Database)
Genes: CDY1, DAZ1

## piroxicam pharmacokinetics
disease cluster belonging to disease group pharmacogenomic (Genetic Association Database)
Genes: CYP2C9

## oxygen consumption
disease cluster belonging to disease group other (Genetic Association Database)
Genes: CKM, HIF1A

## lissencephaly
A congenital nervous system abnormality characterized by the absence of folds in the cerebral cortex and caused_by defective neuronal migration during the 12th to 24th weeks of gestation. (Human Disease Ontology, DOID_0050453)
Genes: TUBA1A

## hepatic gsta1/gsta2 expression
disease cluster belonging to disease group normalvariation (Genetic Association Database)
Genes: GSTA1, GSTA2, GSTT1

## pair-bonding behavior
disease cluster belonging to disease group psych (Genetic Association Database)
Genes: AVPR1A

## menstrual cycle
disease cluster belonging to disease group reproduction (Genetic Association Database)
Genes: FSHR

